Organism: Homo sapiens
Source: Harmonizome dataset NURSA Protein Complexes
Set type: protein complex
Association: protein-protein complex associations by identification of protein in complex recovered using IP-MS
Measurement: protein complex by immuno-precipitation followed by mass spectrometry

Genes (355):
ALDH16A1, NUP153, HSPD1, INTS5, HSPA5, CTTN, MAGED2, DSG1, MTA3, NUMA1, ITPR1, RRN3, U2AF1, TPR, FLNA, POLDIP3, HLTF, GNPDA2, MYL3, COPZ1, RPLP0, GTF3C3, BRCC3, PPP1CC, GTF3C1,
MTREX, CTTNBP2NL, SFPQ, CDC42BPA, MYH10, RFC1, INTS7, TOP2B, SYTL2, WDR82, HNRNPA1, SPTBN2, NAT10, RPL7, MGA, INTS3, MYL6, KIFC1, RAB33B, CHD8, HNRNPA2B1, RPL6, DDX3Y, CLPX, FNBP4,
ELOC, SPTAN1, RBM39, RAB1B, MYH14, ANKRD62, USP10, ILF2, ACTA1, TUBA3E, INTS9, MKI67, SMARCC2, HCFC1, SCRIB, BABAM1, ELAVL1, MATR3, CKAP5, SEPTIN7, NHP2, MYO6, CLTCL1, U2SURP, RPS8,
DDX46, AHCTF1, PPP1R10, EEF1A2, EWSR1, NOP56, DDX3X, FIP1L1, BABAM2, G3BP1, KDM1A, CAPZA1, RASSF2, RFC5, EIF2S1, INTS14, CSNK2B, DDX21, KCTD3, HNRNPAB, RFC3, TBC1D5, ACAP3, RBM15, DDX24,
CNOT10, CSTA, CLPP, SYNE1, HACL1, XPO4, DUSP8, RPLP1, POLR1G, ACTC1, INTS6, ZNF687, SET, DHX9, TENT2, INTS1, INTS2, INTS4, SEPTIN2, HSP90AB1, HDAC1, HSP90AA1, RPL13, ACTN3, SF3B1,
CEP131, TARDBP, UBA52, HSPA9, DBN1, RPL8, RPS4Y1, H4C16, CAPZB, EPRS1, ALYREF, H1-3, TPM1, ABRAXAS2, DDX23, ARPC2, XRCC5, CLASP1, SRRM2, TPM3, RPS14, PUF60, CAPRIN1, NONO, PCBP2,
RPL7A, NPM1, FUS, TUBB, RPA1, HSPA6, MRPL39, DKC1, TUBB4B, ARPC5L, DDX17, H2AC8, KIF11, RUVBL2, EIF4A3, MBD3, TRIM21, RBMXL1, SHKBP1, RACGAP1, MARS1, PRPF6, ACTBL2, SPTBN1, HSPA8,
TP53BP1, LIMA1, FLII, PPIB, CLTC, ACTN4, RPL19, ACTR2, PPP2R1A, SP1, RPL4, DDB1, TRIP13, GSN, ARPC4, HDAC2, RREB1, EXOSC10, RIF1, ACTB, TUBA1B, IRF2BP2, RBM25, PATL1, LRRFIP2,
PFKL, MYH9, PARN, RASSF4, UBAP2L, TUBB3, RXRB, PCM1, MTA1, S100A9, MYO1C, AGAP3, HNRNPU, RNF216, RPL18, RPS9, TSPYL1, STK4, RPS3, PFKP, MB, TOP1MT, TANC1, MDC1, ACTL6A,
KPNB1, RPL3, ARPC3, TSPYL2, ARHGEF2, RPLP2, VIM, IARS1, RCOR3, RBM14, RCOR1, RPA3, PNO1, RPS2, SEPTIN8, CIP2A, VPS35, ESR1, CCT3, TMPO, CNOT1, MYO1B, TOP1, PCBP1, DIDO1,
TMOD3, PDCD11, KDM5C, AGAP1, CSNK2A1, SPAG5, HNRNPA3, H2BC10, DYNC1H1, SYNCRIP, DDX52, PPP1R12A, DDX5, ZNF592, PRKDC, FASN, HSPB1, SNRNP200, GNPDA1, FLNB, MYL12A, HRNR, ZNF185, GTF3C4, NOLC1,
CALM3, YWHAZ, NDEL1, RANGAP1, NOP10, PFKM, CLASP2, HNRNPK, DNM2, LAD1, MSH6, RPRD2, RARS1, ZMYND8, C4B, SEPTIN9, MYO1D, HNRNPA0, HNRNPC, GTF2I, SMARCA1, SAFB, RFC4, SQSTM1, MTA2,
HNRNPR, RPS18, TRIM28, WDR5, CEP170, PDCD10, HSPA1B, DCD, CGN, GTF3C2, STK3, LMNB1, RPL11, ARPC1B, INTS13, XRCC6, HSPA1L, TUBB6, PRPF8, SMC3, DERA, RRBP1, DSP, DDX50, KIF23,
GATAD2A, KHDRBS1, LMNA, CNOT7, TOP2A, RFC2, PARP1, OSBPL3, HNRNPM, SPOUT1, CASP1, HNRNPF, LARS1, TCOF1, FLG2, CCAR2, NOP58, KIF14, CHD4, PRDX2, CLTA, CDC5L, AMDHD2, RBBP4, NUCLEOLIN,
RPS27A, TTF2, SYMPK, KARS1, IQGAP1

Gene set: CBC2031 (ZMYND8)
